# brush border membrane

Organism: Sus scrofa
Source: Gene Ontology annotations
Aspect: cellular component
Evidence codes: IBA biological aspect of ancestor; IEA electronic annotation; ISS sequence or structural similarity

The portion of the plasma membrane surrounding the brush border.

Genes annotated directly (8):
- SLC75A1 (solute carrier family 75 member 1): is active in, IBA | located in, IEA
- SLC6A19 (solute carrier family 6 member 19): is active in, IBA | located in, IEA
- LIMA1 (LIM domain and actin binding 1): located in, IEA; ISS
- SI (sucrase-isomaltase): located in, ISS
- AQP1 (aquaporin 1): located in, IEA; ISS
- ABCG2A (ATP binding cassette subfamily G member 2A): located in, ISS
- LRP2 (LDL receptor related protein 2): located in, IEA; ISS
- SLC3A1 (solute carrier family 3 member 1): is active in, IBA | located in, IEA

Genes annotated directly: located in, IEA (15):
- ACE2 (angiotensin converting enzyme 2)
- ATP6V0A4 (ATPase H+ transporting V0 subunit a4)
- CA4 (carbonic anhydrase 4)
- CDHR5 (cadherin related family member 5)
- CLTRN (collectrin, amino acid transport regulator)
- DRD5 (dopamine receptor D5)
- PLD2 (phospholipase D2)
- SLC17A4 (solute carrier family 17 member 4)
- SLC22A5 (solute carrier family 22 member 5)
- SLC26A6 (solute carrier family 26 member 6)
- SLC27A4 (solute carrier family 27 member 4)
- SLC28A1 (solute carrier family 28 member 1)
- SLC28A3 (solute carrier family 28 member 3)
- SLC34A3 (solute carrier family 34 member 3)
- TRPM6 (transient receptor potential cation channel subfamily M member 6)

Genes annotated directly: is active in, IBA (4):
- GNA12 (G protein subunit alpha 12)
- GNA13 (G protein subunit alpha 13)
- PLB1 (phospholipase B1)
- SLC9A3 (solute carrier family 9 member A3)

Identifier: GO:0031526
Parent terms: is a cell projection membrane; part of brush border; part of apical plasma membrane
